ZNF225 (zinc finger protein 225)
Homo sapiens, ChEA3 tissue library, heart

Content: genes co-expressed with the factor in samples of this tissue

Co-expressed genes (300):
NSUN6, STX17, ZNF569, ZNF573, ZNF559-ZNF177, BCLAF3, ZSCAN20, ORC3, EML6, TTC5, MACROD2, ZNF140, NAALADL2, ZBTB35, ZNF410, IFT38, ZNF717, RAD52, BEND7, WDR70, OBI1, WRN, SMAD1, CFAP70, MCM9,
C21orf91, FAR2, TCTN2, DIRC3, TMEM62, ZNF133, APIP, CCDC18, GALNT11, CCDC146, ZNF23, DENND6A, TTC21B, PEX1, TMF1, P2RX7, ARMCX4, MTERF1, LILRB4, PARG, ELOA, LINC01347, ABRAXAS1, FAM47E, CREB1,
DHX57, ROCK1, ZNF778, HAUS2, CD96, TANGO6, KIF13B, SLX4, FAM204A, MNAT1, DTWD1, POT1, ZRANB1, HSPA14, SLC22A4, CCDC148, PHLPP2, ULK4, WDR89, USP3, NOL10, C14orf93, CSNK1G1, RP11-568K15.1, KIF27,
LMLN, CEP152, GPATCH2L, ZNF701, KRABD4, PPFIA1, PRR4, ZNF322, ACVR2A, TAOK1, ZNF846, RCAN3, CCDC181, HLA-L, MRPS31P5, MCPH1, TMEM260, FBXO16, LRRC7, FXYD6-FXYD2, ZNF433, PLB1, METTL6, SP140, MCTP2,
DNAI4, LRRC37A17P, ZNF154, GANC, PRELID2, DUOX1, RP11-646I6.3, ZNF773, SUZ12P1, SLC6A12, POLR1HASP, CA5B, ERMAP, SUGT1, SLC25A16, ENTPD3, EDRF1, NBPF1, PCGF3, EPC1, EIF4ENIF1, CBLL1, LILRA1, EFCAB3, TMEM144,
ZNF845, STXBP4, COG7, SHQ1, SETMAR, ERCC8, PGPEP1L, CNOT10, CFAP44, SMIM26, DET1, RP11-1023L17.1, RIC1, ZNF549, ZNF790, RBM19, LINC00680, ABCB9, ALG10, ERVK3-1, MAP9, FAM91A1, SMIM8, ZNF442, SYT16,
PTPN7, SLC25A51, RP11-252A24.2, NBPF12, ZNF780A, CTD-2554C21.2, GTF2IP7, DFFB, ZKSCAN7, ZNF816, MED6, SERHL2, ZNF518A, RAD17, TBCE, LL22NC03-80A10.6, VDAC1P8, AC156455.2, ZNF470, ZNF718, LIAT1, ZNF275, AL365273.1, DPY19L4, RP5-1021I20.4,
ZFAT, RP11-226E21.4, HSD17B2, LRRC37BP1, NBPF3, DISC1, NCKAP1L, CDYL2, EHBP1, NSUN3, CWC15, DUS2, RAB11FIP2, DYNAP, CTTNBP2NL, UBE2Q2P2, ALG14, ZNF490, RRN3P1, TPTE2P2, DONSON, ZNF19, SLC13A4, UBE2Q2P1, CHM,
ZNF529, PARGP1, CDC14A, DNM1P46, PRPF18, SLC30A5, CCDC171, SPATA17, CTD-2331H12.8, FOXP2, MMAA, GUSBP1, PIWIL4, RP11-23J9.7, PCBP3, NFATC3, RBKS, BRI3BP, CCDC197, JRK, CECR7, EIF2B2, ANKFY1, EIF2AK3, ADAP2,
CAPS2, IFT70A, THUMPD3, SMG1P6, INO80D, SNX18P3, ZNF829, METTL15, TDRKH, ATOSA, ZNF530, IFT70B, CASP8AP2, INTS12, CATSPERB, RP3-449O17.1, KCNJ13, TLCD4-RWDD3, CHMP1B2P, RP11-308D16.2, ATP6AP1L, FBXO25, LRRC37B, TULP4, DCP1A,
LRRC8B, MOSMO, SENP8, MRPL46, CC2D2B, RP11-113D6.10, ADGRE2, DUSP18, FLACC1, BMS1P1, KIAA1614, ZNF550, EFHC1, AC007040.11, EML1, FAM186A, ZNF337, MFAP3, CR1, SPECC1L-ADORA2A, BMS1P2, ANKRD20A3P, PFN1P2, ZNF286B, TPTEP1,
ANG, BMS1, CSNK1A1, RP11-159D12.5, CERS6, NVL, KIZ, FUT4, IQCH, PRIM2, SHISAL2A, HMGN2P46, OAZ3, CIBAR1, RNF2, RP11-815J4.6, AP4B1, ZNF267, ADAM20, ANKEF1, GUSBP2, TAC4, ZNF420, RCL1, RP11-345P4.6
